Organism: Homo sapiens
Source: Harmonizome dataset HuBMAP ASCT+B Augmented with RNA-seq Coexpression
Set type: cell type
Association: gene-cell type associations from curated genetic association studies
Measurement: association by various assays and literature curation

Genes (7):
- CD27 (CD27 molecule)
- CD38 (CD38 molecule)
- CXCR4 (C-X-C motif chemokine receptor 4)
- IRF4 (interferon regulatory factor 4)
- KRT20 (keratin 20)
- PRDM1 (PR/SET domain 1)
- SDC1 (syndecan 1)

Gene list: Lymph node_CT1_Plasmablast
